Set: PMC4823058-oncotarget-07-2596-s008.xlsx-MCF7-Up-Unnamed 2
Species: Homo sapiens
Database: Enrichr library Rummagene signatures
Study: PMC4823058
Set type: gene sets mined from supplementary tables of open-access papers
Resource: https://rummagene.com/

Labelled up (105):
RAB3D, IGBP1, DLST, BRD2, BCAS3, FAAH, TXNIP, DNAJC4, PPEF2, IGBP1C, TRIB3, RPL22, MT1X, CYP2J2, BMP7, SQOR, DDIT3, MB, BHLHE40, MT2A, LZIC, HERPUD1, SLC3A2, TSPO, APOD,
SMARCB1, ATF6B, BBC3, THTPA, ERBB3, AP2B1, MAGED2, ECH1, FANCE, BCAT2, LGALS8, CLSTN2, PVALB, PNKP, CETN2, CLDN2, CRAT, DEDD, EFNA1, FABP6, CRABP1, PTGR1, RECQL5, MICU1, GSTT1,
MRPL10, TSC22D3, CLK2, KLHDC2, SLC16A2, TAF15, KAT5, PPOX, RNF5, ATP9A, AGR2, NFYC, EPHA1, DECR1, PCIF1, ADGRG4, EIF4EBP1, HMGCL, ECI2, GPT2, TRAF3IP2, ALDH5A1, GPSM3, BCKDHA, QPRT,
TMSB10, LGALS1, ING4, SLC25A1, RAMP1, EVL, ANXA6, ASNS, CTPS2, LIN7A, POLE2, SRC, PCK2, CRYL1, COQ4, FBP1, MTHFD2, TMEM230, SGCG, DBP, RDH12, BICD1, SP2, COG2, DHRS2,
BIK, IL20, FRAT1, TP53, ARHGAP35
